Organism: Mus musculus (genes given as human orthologs)
Source: Harmonizome dataset MPO Gene-Phenotype Associations
Set type: phenotype
Association: gene-phenotype associations from phenotyping studies of knockout mice
Measurement: association by various assays depending on phenotype

Genes (9):
MAP3K1, CYLD, WDPCP, S1PR1, ARPC3, MTSS1, TGS1, ZYX, RAPH1

Gene list: impaired fibroblast cell migration
failure of cell migration that is accomplished by extension and retraction of a fibroblast pseudopodium (Mammalian Phenotype Ontology, MP_0011707)
Link: http://www.informatics.jax.org/searches/Phat.cgi?id=MP:0011707
